# Uncharacterized-11 iModulon

Organism: Pseudomonas aeruginosa PAO1
Source: iModulonDB, dataset precise411
Method: independent component analysis of an RNA expression compendium
Expression variance explained: 0.15%

Member genes:
- PA0433: hypothetical protein [Function unknown]
- PA0434: hypothetical protein [Inorganic ion transport and metabolism]
- PA0435: hypothetical protein [Function unknown]
- PA2913: hypothetical protein [Inorganic ion transport and metabolism]
- PA2914: ABC transporter permease [Inorganic ion transport and metabolism]
- nosL (PA3396): acessory protein NosL [Energy production and conversion]
- PA3782: transcriptional regulator [Transcription]
- PA3784: hypothetical protein
- PA3785: hypothetical protein [Function unknown]
- PA3789: hypothetical protein [Function unknown]
- oprC (PA3790): copper transport outer membrane porin OprC [Inorganic ion transport and metabolism]
- PA3791: hypothetical protein [Function unknown]

Category: Uncharacterized
